Organism: Homo sapiens
Source: miEAA, miRTarBase mature

microRNAs (2):
hsa-miR-26b-5p, hsa-miR-124-3p

microRNA set: TGM1
